Phenotype: Sparse facial hair
Species: Homo sapiens
Database: Human Phenotype Ontology gene annotations
Description: Reduced number or density of facial hair.
Identifier: HP:0007464
Parent terms: is a Sparse hair

Genes with this phenotype in their diseases (2):
- CYP19A1 (cytochrome P450 family 19 subfamily A member 1): Aromatase excess syndrome (ORPHA:178345, frequent)
- RMRP (RNA component of mitochondrial RNA processing endoribonuclease): cartilage-hair hypoplasia (OMIM:250250)
